# congenital secretory chloride diarrhea 1

Organism: Saccharomyces cerevisiae S288C
Source: Alliance of Genome Resources disease annotations
Evidence codes: IEA electronic annotation

A secretory diarrhea characterized by excretion of large amounts of watery stool containing high levels of chloride, resulting in dehydration, hypokalemia, and metabolic alkalosis that has material basis in homozygous mutation in the SLC26A3 gene on chromosome 7q22-q31.

Associated genes (1):
- YPR003C (uncharacterized protein): implicated via orthology, IEA based on Slc26a3 (Mmu)

Identifier: DOID:0060296
Synonyms: congenital chloride diarrhea; congenital chloride diarrhea, Finnish type; congenital chloride diarrhoea Finnish type; congenital chloridorrhea; congenital secretory chloride diarrhoea 1; congenital secretory diarrhoea, chloride type
Parent terms: is a secretory diarrhea; is a autosomal recessive disease; is a congenital diarrhea; is a inherited metabolic disorder
